mediator complex
Homo sapiens, Gene Ontology annotations

A protein complex that interacts with the carboxy-terminal domain of the largest subunit of RNA polymerase II and plays an active role in transducing the signal from a transcription factor to the transcriptional machinery. The mediator complex is required for activation of transcription of most protein-coding genes, but can also act as a transcriptional corepressor. The Saccharomyces complex contains several identifiable subcomplexes: a head domain comprising Srb2, -4, and -5, Med6, -8, and -11, and Rox3 proteins; a middle domain comprising Med1, -4, and -7, Nut1 and -2, Cse2, Rgr1, Soh1, and Srb7 proteins; a tail consisting of Gal11p, Med2p, Pgd1p, and Sin4p; and a regulatory subcomplex comprising Ssn2, -3, and -8, and Srb8 proteins. Metazoan mediator complexes have similar modular structures and include homologs of yeast Srb and Med proteins.

Identifier: GO:0016592
Synonyms: L mediator complex; Srb-mediator complex
Parent terms: is a nuclear protein-containing complex
Aspect: cellular component
Evidence codes: EXP inferred from experiment; IBA biological aspect of ancestor; IDA direct assay; IEA electronic annotation; IMP mutant phenotype; NAS non-traceable author statement; TAS traceable author statement

Genes annotated directly (26):
- MED13 (mediator complex subunit 13): part of, IDA PMID:10198638; IDA PMID:12037571; IEA; IBA
- MED18 (mediator complex subunit 18): part of, IDA PMID:14638676; IEA; IBA
- MED30 (mediator complex subunit 30): part of, IDA PMID:10198638; IBA; IEA
- MED21 (mediator complex subunit 21): part of, IDA PMID:12037571; IEA; IBA
- MED11 (mediator complex subunit 11): part of, IDA PMID:14638676; IEA; IBA
- MED1 (mediator complex subunit 1): part of, IDA PMID:10198638; IDA PMID:12037571; IDA PMID:14638676; IMP PMID:17641689; 2 more
- MED12 (mediator complex subunit 12): part of, IDA PMID:10198638; IDA PMID:12037571; IEA; IBA
- MED6 (mediator complex subunit 6): part of, IDA PMID:12037571; IDA PMID:14638676; IMP PMID:17641689; TAS PMID:9234719; 2 more
- MED22 (mediator complex subunit 22): part of, IDA PMID:14638676; IEA; IBA
- THRAP3 (thyroid hormone receptor associated protein 3): part of, IDA PMID:10198638; IDA PMID:12037571; IBA; IEA
- PPARGC1B (PPARG coactivator 1 beta): part of, IDA PMID:11854298
- MED4 (mediator complex subunit 4): part of, IDA PMID:10882111; IDA PMID:14638676; IEA
- NFE2L2 (NFE2 like bZIP transcription factor 2): is active in, EXP PMID:32727915
- MED24 (mediator complex subunit 24): part of, NAS PMID:9653119; IEA; IBA
- CDK8 (cyclin dependent kinase 8): part of, IDA PMID:14638676; IMP PMID:30905399; IEA
- MED13L (mediator complex subunit 13L): part of, IEA
- CCNC (cyclin C): part of, IBA; IEA
- MED14 (mediator complex subunit 14): part of, IDA PMID:10198638; IDA PMID:12037571; IEA; IBA
- MED26 (mediator complex subunit 26): part of, IDA PMID:15989967; IEA; IBA
- MED20 (mediator complex subunit 20): part of, NAS PMID:9933582; IEA
- MED23 (mediator complex subunit 23): part of, IBA; IEA
- MED8 (mediator complex subunit 8): part of, IDA PMID:14638676; IEA; IBA
- MED29 (mediator complex subunit 29): part of, IDA PMID:14638676; IEA; IBA
- MED16 (mediator complex subunit 16): part of, IDA PMID:10198638; IEA; IBA
- MED17 (mediator complex subunit 17): part of, IDA PMID:10198638; IDA PMID:12037571; IDA PMID:14638676; IEA; 1 more
- MED10 (mediator complex subunit 10): part of, IEA

Genes annotated directly: part of, IEA; IBA (6):
- MED12L (mediator complex subunit 12L)
- MED19 (mediator complex subunit 19)
- MED27 (mediator complex subunit 27)
- MED31 (mediator complex subunit 31)
- MED7 (mediator complex subunit 7)
- MED9 (mediator complex subunit 9)

Genes annotated directly: part of, IBA (5):
- BCLAF1 (BCL2 associated transcription factor 1)
- BCLAF3 (BCLAF1 and THRAP3 family member 3)
- MED25 (mediator complex subunit 25)
- MED28 (mediator complex subunit 28)
- UXT (ubiquitously expressed prefoldin like chaperone)
